Disease: blepharitis
Species: Rattus norvegicus
Database: Rat Genome Database disease ontology annotations
Description: An eyelid disease that is characterized by often chronic inflammation of the eyelid, generally the part where eyelashes grow.
Identifier: DOID:9423
Synonyms: blepharitides
Parent terms: is a eyelid disease
Child terms with annotated genes: Meibomian Gland Dysfunction (1); meibomian cyst (1)
Evidence codes: ISO sequence orthology

Genes annotated directly (6):
- Gnaq (G protein subunit alpha q): ISO from ClinVar PMID:23656586
- Ryr1 (ryanodine receptor 1): ISO from ClinVar PMID:25741868
- Snrnp200 (small nuclear ribonucleoprotein U5 subunit 200): ISO from ClinVar
- Atp7a (ATPase copper transporting alpha): ISO from ClinVar PMID:18414213
- Stat1 (signal transducer and activator of transcription 1): ISO from ClinVar PMID:21714643
- Muc1 (mucin 1, cell surface associated): ISO PMID:10359313

Further genes annotated to more specific terms (1):
- Il1rn (interleukin 1 receptor antagonist)
